Organism: Homo sapiens
Source: MSigDB 2026.2.Hs, cancer modules

Members (18):
CBX1 CCNO H2AX H2AZ1 H2BC12 H2BC13 KPNA2 MSH2 NOLC1 NPM1 NUCLEOLIN RAD51 RAD51C RPL35 SMARCC1 TCOF1 UNG XPO1

Gene list: MODULE_392
rRNA processing and DNA repair.
Exact source: module_392
